Curated Gene Ontology annotations of one organism
Evidence codes: ISS sequence or structural similarity

mitochondrial inner membrane (cellular component, GO:0005743)
- MT-CYB (Cytochrome b): located in, ISS

Organism: Chionomys roberti
